RRN3
Homo sapiens, miEAA, NPInter mature

microRNAs (52):
- hsa-miR-106a-3p
- hsa-miR-106b-3p
- hsa-miR-1226-3p
- hsa-miR-1236-3p
- hsa-miR-125b-2-3p
- hsa-miR-1323
- hsa-miR-136-3p
- hsa-miR-137-3p
- hsa-miR-142-3p
- hsa-miR-1537-3p
- hsa-miR-17-3p
- hsa-miR-183-3p
- hsa-miR-1915-3p
- hsa-miR-20a-3p
- hsa-miR-20b-3p
- hsa-miR-26a-2-3p
- hsa-miR-302a-3p
- hsa-miR-3065-3p
- hsa-miR-30a-3p
- hsa-miR-30b-3p
- hsa-miR-30c-1-3p
- hsa-miR-30d-3p
- hsa-miR-30e-3p
- hsa-miR-3144-3p
- hsa-miR-3166
- hsa-miR-3183
- hsa-miR-3187-3p
- hsa-miR-345-5p
- hsa-miR-365a-3p
- hsa-miR-4253
- hsa-miR-4282
- hsa-miR-4327
- hsa-miR-466
- hsa-miR-511-5p
- hsa-miR-513b-5p
- hsa-miR-519d-3p
- hsa-miR-520g-3p
- hsa-miR-520h
- hsa-miR-526b-3p
- hsa-miR-542-3p
- hsa-miR-548a-3p
- hsa-miR-548e-3p
- hsa-miR-548f-3p
- hsa-miR-548k
- hsa-miR-548n
- hsa-miR-548o-3p
- hsa-miR-556-3p
- hsa-miR-619-3p
- hsa-miR-648
- hsa-miR-802
- hsa-miR-92a-1-5p
- hsa-miR-93-3p
